Organism: Homo sapiens
Source: GenCC gene-disease validity submissions

Genes (1):
- NFKBIA (NFKB inhibitor alpha): definitive (autosomal dominant, ClinGen) PMID:14523047 PMID:15337789; strong (autosomal dominant, Labcorp Genetics (formerly Invitae)) PMID:14523047 PMID:15337789; strong (autosomal dominant, PanelApp Australia) PMID:23708964 PMID:23864385

Disease: ectodermal dysplasia and immunodeficiency 2
Identifier: MONDO:0012806
